# regulation of axon regeneration

Organism: Sus scrofa
Source: Gene Ontology annotations
Aspect: biological process
Evidence codes: IEA electronic annotation

Any process that modulates the frequency, rate or extent of axon regeneration.

Genes annotated directly (1):
- STK24 (serine/threonine kinase 24): involved in, IEA

Further genes annotated to more specific terms (8):
- FIGNL2
- INPP5F (inositol polyphosphate-5-phosphatase F)
- CNTF (ciliary neurotrophic factor)
- EPHA4 (EPH receptor A4)
- PTN (pleiotrophin)
- KREMEN1 (kringle containing transmembrane protein 1)
- SCARF1 (scavenger receptor class F member 1)
- RTN4R (reticulon 4 receptor)

Identifier: GO:0048679
Parent terms: is a regulation of response to external stimulus; is a regulation of neuron projection regeneration; is a regulation of response to wounding
Regulates: regulates axon regeneration
Child terms with annotated genes: positive regulation of axon regeneration (3); negative regulation of axon regeneration (5)
